Organism: Homo sapiens
Source: Harmonizome dataset GAD Gene-Disease Associations
Set type: disease
Association: gene-disease associations curated from genetic association studies
Measurement: genetic association by data aggregation from genome-wide association and other genetic association studies

Genes (16):
C1D CASP8 CCR6 CD14 DEFA5 FCER1G NDUFS2 NFKB1 NOS1 RAC2 REV1 SMARCB1 TLR1 TNFRSF18 VCAM1 XDH

Set: meningeal neoplasms; meningioma
disease cluster belonging to disease group cancer (Genetic Association Database)
